GO term: meiotic telomere clustering
Species: Schizosaccharomyces pombe
Database: Gene Ontology annotations
Description: The cell cycle process in which the dynamic reorganization of telomeres occurs in early meiotic prophase, during which meiotic chromosome ends are gathered in a bouquet arrangement at the inner surface of the nuclear envelope proximal to the spindle pole body. This plays an important role in progression through meiosis and precedes synapsis.
Identifier: GO:0045141
Parent terms: is a telomere localization; is a chromosome organization involved in meiotic cell cycle; is a chromosome localization to nuclear envelope involved in homologous chromosome segregation
Child terms with annotated genes: meiotic attachment of telomeric heterochromatin to spindle pole body (5); meiotic telomere tethering at nuclear periphery (3)
Aspect: biological process
Evidence codes: IGI genetic interaction; IMP mutant phenotype

Genes annotated directly (8):
- bqt2 (bouquet formation protein Bqt2): involved in, IMP PMID:16615890; IMP PMID:24954111
- bqt3 (bouquet formation protein Bqt3): involved in, IMP PMID:19948484
- bqt4 (integral nuclear inner membrane protein Bqt4): involved in, IMP PMID:19948484
- ccq1 (shelterin complex HEAT repeat subunit Ccq1): involved in, IMP PMID:15546621
- csi1 (protein Csi1): involved in, IMP PMID:39833200
- kms1 (protein Kms1): involved in, IMP PMID:10899136; IGI with csi1 PMID:39833200
- raf1 (CLRC ubiquitin ligase complex WD repeat subunit Raf1/Dos1): involved in, IMP PMID:16040243
- sad1 (protein Sad1): involved in, IMP PMID:39833200

Further genes annotated to more specific terms (4):
taz1, bqt1, rik1, rap1
